abolished histone H2A phosphorylation during cellular response to ionizing radiation
Schizosaccharomyces pombe, PomBase single-locus phenotype annotations

A cellular process phenotype observed in the vegetative growth phase of the life cycle in which the phosphorylation of histone H2A does not occur during a cellular response to ionizing radiation.

Identifier: FYPO:0002472
Synonyms: abolished H2A phosphorylation during cellular response to IR; abolished histone H2A phosphorylation during cellular response to ionizing radiation during vegetative growth; abolished histone H2A phosphorylation during cellular response to IR; histone H2A phosphorylation abolished during cellular response to ionizing radiation; histone H2A phosphorylation abolished during cellular response to IR
Parent terms: is a abolished protein phosphorylation during cellular response to ionizing radiation

Genes whose perturbation gives this phenotype (1):
- rad3 (ATR checkpoint kinase Rad3): rad3delta (deletion, microscopy) PMID:15226425
